Set: EEF1A1
Species: Homo sapiens
Database: Enrichr library huMAP
Set type: proteins that physically interact with the named protein or belong to its complex
Resource: http://proteincomplexes.org/

Genes (33):
EEF1D, EEF1G, HNRNPU, IGF2BP1, KTN1, LRRC59, MTHFD1, NAP1L1, RPL10, RPL10A, RPL11, RPL13, RPL14, RPL21, RPL22, RPL23A, RPL27, RPL27A, RPL3, RPL30, RPL6, RPL7, RPLP2, RPS14, RPS15A,
RPS25, RPS3A, RPS4X, RPS7, RPS8, RPS9, TUFM, YBX1
